PMC4816531-pntd.0004570.s003.xls-LCD Vs C UP-Unnamed 1
Homo sapiens, Enrichr library Rummagene signatures

Study: PMC4816531
Set type: gene sets mined from supplementary tables of open-access papers
Resource: https://rummagene.com/

Labelled up (26):
KIR3DL1, KIR2DL1, SGCE, KIR3DP1, KIR2DL3, ARHGEF28, KIR2DL5B, KIR2DS2, KIR3DL3, KIR2DS3, DRD3, ST8SIA1, KIR2DL4, CCDC141, KIR2DS4, KIR2DL2, KIR2DP1, KIR2DS5, KIR2DL5A, KIR3DS1, HLA-DOB, IFNG, KIR3DL2, KIR2DS1, TTC16,
MYO3B
